microRNA set: MARCH6
Species: Homo sapiens
Database: miEAA, NPInter mature

microRNAs (160):
hsa-miR-509-3p hsa-miR-34a-3p hsa-miR-141-3p hsa-miR-181c-3p hsa-miR-761 hsa-miR-655-3p hsa-miR-942-5p hsa-miR-181b-5p hsa-miR-2117 hsa-miR-548n hsa-miR-548d-3p hsa-miR-944 hsa-miR-3156-5p hsa-miR-28-3p hsa-miR-526b-3p hsa-miR-4277 hsa-miR-549a-3p hsa-miR-1324 hsa-miR-466 hsa-miR-25-3p hsa-miR-30d-3p hsa-miR-520d-3p hsa-miR-93-3p hsa-miR-1206 hsa-miR-9-3p
hsa-miR-670-3p hsa-miR-495-3p hsa-miR-612 hsa-miR-3129-5p hsa-miR-3171 hsa-miR-559 hsa-miR-548b-3p hsa-miR-374a-3p hsa-miR-4267 hsa-miR-431-3p hsa-miR-625-3p hsa-miR-1281 hsa-miR-3186-3p hsa-miR-30e-3p hsa-miR-889-3p hsa-miR-302f hsa-miR-3167 hsa-miR-659-3p hsa-miR-668-3p hsa-miR-643 hsa-miR-301a-3p hsa-miR-130a-3p hsa-miR-34b-3p hsa-miR-216a-3p hsa-miR-326
hsa-miR-548a-5p hsa-miR-543 hsa-miR-876-3p hsa-miR-3166 hsa-miR-548h-5p hsa-miR-5590-3p hsa-miR-1284 hsa-miR-582-3p hsa-miR-23a-3p hsa-miR-624-3p hsa-miR-202-3p hsa-miR-373-3p hsa-miR-561-3p hsa-miR-548j-5p hsa-miR-3194-5p hsa-miR-3162-5p hsa-miR-300 hsa-miR-16-1-3p hsa-miR-449c-3p hsa-miR-20b-3p hsa-miR-548w hsa-miR-125b-2-3p hsa-miR-3157-5p hsa-miR-3135a hsa-miR-338-3p
hsa-miR-548o-3p hsa-miR-519d-3p hsa-miR-301b-3p hsa-miR-628-3p hsa-miR-30b-3p hsa-miR-616-3p hsa-miR-376a-5p hsa-miR-617 hsa-miR-516b-3p hsa-miR-421 hsa-miR-4328 hsa-miR-145-3p hsa-miR-150-3p hsa-miR-583 hsa-miR-29a-3p hsa-miR-2909 hsa-miR-181d-5p hsa-miR-542-3p hsa-miR-592 hsa-miR-2115-3p hsa-miR-452-3p hsa-miR-29b-2-5p hsa-miR-200b-3p hsa-miR-16-2-3p hsa-miR-186-3p
hsa-miR-30a-3p hsa-miR-1539 hsa-miR-548i hsa-miR-214-3p hsa-miR-1264 hsa-miR-183-3p hsa-miR-936 hsa-miR-155-3p hsa-miR-502-3p hsa-miR-1972 hsa-miR-27b-3p hsa-miR-513b-5p hsa-miR-142-3p hsa-miR-199b-3p hsa-miR-219a-2-3p hsa-miR-30c-1-3p hsa-miR-2278 hsa-miR-24-2-5p hsa-miR-3163 hsa-miR-1229-3p hsa-miR-4269 hsa-miR-181a-3p hsa-miR-4262 hsa-miR-146a-3p hsa-miR-330-3p
hsa-miR-4282 hsa-miR-140-3p hsa-miR-3182 hsa-miR-3128 hsa-miR-20a-3p hsa-miR-1323 hsa-miR-493-3p hsa-miR-195-3p hsa-miR-106b-3p hsa-miR-940 hsa-miR-200a-3p hsa-miR-412-3p hsa-miR-548c-3p hsa-miR-1228-3p hsa-miR-573 hsa-miR-199a-3p hsa-miR-4307 hsa-miR-23b-3p hsa-miR-501-3p hsa-miR-27a-3p hsa-miR-4270 hsa-miR-708-3p hsa-miR-1237-3p hsa-miR-3152-3p hsa-miR-516a-3p
hsa-miR-609 hsa-miR-17-3p hsa-miR-381-3p hsa-miR-1827 hsa-miR-106a-3p hsa-miR-1238-3p hsa-miR-524-3p hsa-miR-4326 hsa-miR-33a-3p hsa-miR-346
